melancholic depression
Rattus norvegicus, Alliance of Genome Resources disease annotations

A major depressive disorder characterized by near-complete absence of pleasure.

Identifier: DOID:1595
Synonyms: clinical depression; endogenous depression; major depressive disorder with melancholic features; melancholia; melancholias
Parent terms: is a major depressive disorder
Child terms with annotated genes: postpartum depression (3)
Evidence codes: IEA electronic annotation

Associated genes (6):
- Adcy7 (adenylate cyclase 7): implicated via orthology, IEA based on ADCY7 (Hsa)
- Hap1 (huntingtin-associated protein 1): implicated via orthology, IEA based on Hap1 (Mmu)
- Tph2 (tryptophan hydroxylase 2): implicated via orthology, IEA based on Tph2 (Mmu)
- Disc1 (DISC1 scaffold protein): implicated via orthology, IEA based on Disc1 (Mmu)
- Morc1 (MORC family CW-type zinc finger 1): implicated via orthology, IEA based on Morc1 (Mmu)
- Pclo (piccolo (presynaptic cytomatrix protein)): implicated via orthology, IEA based on Pclo (Mmu)

Further genes annotated to more specific terms (3):
- Il10 (interleukin 10)
- Gabrd (gamma-aminobutyric acid type A receptor subunit delta)
- Tph1 (tryptophan hydroxylase 1)
